# Zfand4

Organism: Mus musculus
Source: miEAA, miRTarBase mature

microRNAs (4):
mmu-miR-17-5p mmu-miR-301b-3p mmu-miR-7b-5p mmu-miR-9-5p
